Organism: Homo sapiens
Source: Probes & Drugs

Targets (5):
- F10 (coagulation factor X): biochemical pActivity 5.92
- F2 (coagulation factor II, thrombin): biochemical pActivity 6.57
- F7 (coagulation factor VII): biochemical pActivity 6.0
- MRGPRX1 (MAS related GPR family member X1): cellular pActivity 6.29
- PRSS1 (serine protease 1): biochemical pActivity 6.24

Compound: PD181741
